Organism: Mus musculus
Source: Alliance of Genome Resources curated wild-type expression
Aspect: anatomical structure

Genes expressed here (10):
- Adm (adrenomedullin): (TS11, immunohistochemistry) PMID:9808778
- Ahnak (AHNAK nucleoprotein): (TS11, RNA in situ) PMID:11284963
- Epo (erythropoietin): (TS10, immunohistochemistry)
- Epor (erythropoietin receptor): (TS11, RNA in situ) PMID:15531367
- Fn1 (fibronectin 1): (TS11, immunohistochemistry) PMID:8937746
- Gpx4 (glutathione peroxidase 4): (TS11, RNA in situ) PMID:16684775
- Ifitm3 (interferon induced transmembrane protein 3): (TS11, immunohistochemistry) PMID:23639725; (TS10, immunohistochemistry) PMID:23639725
- Pou5f1 (POU domain, class 5, transcription factor 1): (TS11, immunohistochemistry) PMID:18213575
- Tbx20 (T-box 20): (TS12, RNA in situ) PMID:11118890
- Trim71 (tripartite motif-containing 71): (TS17, immunohistochemistry) PMID:20824311

Further genes annotated to more specific terms (1):
- Enpp2 (ectonucleotide pyrophosphatase/phosphodiesterase 2)

Structure: exocoelomic cavity
Identifier: EMAPA:16081
Parent terms: is a extraembryonic component cavity
Child terms with annotated genes: exocoelomic cavity fluid (1)
